# RNA accumulation: decreased (tunicamycin)

Organism: Saccharomyces cerevisiae S288C
Source: Saccharomyces Genome Database phenotype annotations

Genes whose perturbation gives this phenotype (2):
- MED2 (Med2p): null, classical genetics, down-regulated relative to wt in ER stress-inducing conditions PMID:33045248; overexpression, classical genetics, dramatically down-regulated relative to wt in ER stress-inducing conditions PMID:33045248
- TIM8 (protein transporter TIM8): null, classical genetics, expression levels of many canonical unfolded protein response (UPR) target genes, such as ERO1, EUG1 PMID:40001574; null, classical genetics, mRNA expression levels of several oxidative stress-related genes are decreased in the tunicamycin tr PMID:40001574

Parent terms: is a RNA accumulation: decreased
